Organism: Homo sapiens
Source: ChEA3 tissue library, circulatory
Content: genes co-expressed with the factor in samples of this tissue

Co-expressed genes (300):
PRKD3, MORC3, CREB1, SIKE1, ZYG11B, DCUN1D4, SMAD5, BNIP2, BBX, CTDSPL2, APPBP2, CACUL1, ZFX, MIB1, SP3, SMAD4, RBM27, MED13, METTL15, PPP4R2, ZNF148, PDS5B, REST, PTPN4, MAN1A2,
CUL5, ZBTB11, SBNO1, CHM, GABPA, STAU2, FBXL3, UBXN7, ZNF426, LIN7C, MATR3, RAP2A, ACAP2, UBR2, ERBIN, FOXN2, ZBED6, MANEA, CPSF2, GTF2A1, MARCHF7, GPBP1L1, LRP6, RUFY2, AP5M1,
TRIM33, SLF2, CNTLN, RC3H2, ZNF451, DDX6, DPP8, PPP4R3B, ZNF234, SYNJ2BP, ATE1, ZKSCAN8, ZNF260, MOB1A, PPP1R12A, HCFC2, TASOR, MBNL2, ADAM10, PEX13, ZMYM2, TULP4, APPL1, ZNF644, LTN1,
DENND4C, DCUN1D1, CAMSAP2, RSPRY1, ANGEL2, ZDHHC21, ZC3H11A, HACE1, OXR1, ATP7A, POLK, TAOK1, CCNT1, TTC21B, AKT3, PAPOLG, ZNF252P, KDM5A, KLF12, ZNF24, KLHL9, ZZZ3, ARFGEF1, SPOPL, PIK3C3,
FBXO3, ICE2, DNAJB14, RC3H1, THUMPD1, PANK3, CLPX, CSNK1A1, TMEM260, GPALPP1, FBXL4, NPAT, ZNF28, EPS15, LCORL, ZFYVE16, PJA2, DPY19L4, ABRAXAS1, TBC1D12, ZNF12, XRN1, PPP1CB, MBTD1, DENND4A,
PPP6R3, ZNF765, POLI, PKN2, ZNF626, TMOD3, CEP97, RNF217, MAPK8, ARL5A, SOS2, SBF2, TMEM184C, ATRX, MPHOSPH9, STRN3, ZHX1, SMARCAD1, FBXO30, DICER1, PELI2, ANKRD26, ZNF780A, PEX1, CNOT2,
THAP5, LRIG2, ARIH1, PLEKHA8, DCP2, PALS2, N4BP2, ZNF570, EXOC5, MDM2, POLR2M, HELZ, STXBP4, TOR1AIP2, FNDC3A, NIN, PTAR1, ZNF557, FRYL, ERCC4, RHOT1, APC, NPHP3, ARID2, TBL1XR1,
PHF20L1, TPP2, FAM199X, ZNF568, RIF1, MYO9A, CGGBP1, ERCC6L2, NSD3, CHIC1, NCOA3, INTS2, TCF12, KIF27, ZNF761, SKIL, RLIM, ELF2, PIKFYVE, MFN1, ZDBF2, DYRK1A, ZNF555, PHACTR2, USP33,
RBM12B, FBXW2, NAPG, ZNF638, PTEN, MGA, STAG1, CPLANE1, UBA6, KATNBL1, WASHC4, CENPC, CAND1, XIAP, PPIP5K2, ZDHHC17, SCYL2, PIK3CA, ZNF654, ZNF770, CBR4, WDR89, ZMYM1, RBM26, ATAD2B,
CTD-2245F17.3, ETNK1, TMEM106B, ZNF286A, PGGT1B, MYNN, PBRM1, TMEM168, AEBP2, ZNF224, ZNF813, GIGYF2, NCK1, HAPSTR1, CHD9, AGTPBP1, ARPP19, ALG10B, SUDS3, SLC35F5, NAA30, PRR14L, SP4, UEVLD, TOGARAM1,
RPS6KA3, SLC44A1, UBE3A, EEA1, PMS1, SLC35A3, SNX13, KIAA1143, TRIP11, ATL2, HECTD1, PHIP, FNDC3B, TTBK2, CSNK1G3, GNB4, MCM9, SETX, RPS6KB1, TRAPPC8, MAP3K1, GAPVD1, DCAF16, ZMYM4, RLF,
BRWD1, MPDZ, ZNF780B, ZNF518B, FEM1B, VPS13A, MED23, CLASP2, YOD1, ZNF322, TNKS, SF3B1, CEP57L1, DENND6A, VPS13C, DCAF17, DMXL1, FMR1, USP25, IREB2, PTBP3, ATP11B, ZNF33B, PPM1A, SNX14

Transcription factor: ATF2 (activating transcription factor 2)
